Organism: Homo sapiens
Source: Enrichr library GeneSigDB
Set type: gene signatures transcribed from tables of published papers
Resource: https://pubmed.ncbi.nlm.nih.gov/22110038/

Genes (112):
TP53INP1, PTP4A3, SLC38A2, COBL, LAMP5, KIR2DP1, NUDT7, WDR38, IER5L, NFAT5, GGT1, SP4, ZCCHC7, IER3, MBNL1, CCNA1, TCTN1, FLT3, NXF1, PAN3, RYK, AC004696.1, MYO5C, EFNA1, CMTM8,
MRPL33, AC000036.5, RP11-738E22.2, POU4F1, CD3G, SERPINB1, SAMHD1, DOCK9, NAV1, TMT1A, FAM78A, SORBS1, PLPP1, SRSF7, SPTBN1, MYL4, MYLIP, CDK11B, CDC42SE2, ARID1A, SKIDA1, SH2D1A, ABLIM1, CD72, PROM1,
REPIN1, HNRNPLL, EMB, ZNF667, UEVLD, MEIS1, GFOD1, KLRK1, CD44, GREM1, ZNF91, NRN1, CMTM7, CASP8, GNPDA1, LRRC14B, ICAM3, HDAC3, RNASE6, PDE4B, VAT1L, DAGLB, HOXB2, PLEKHF2, CD247,
CORO1C, LTB, CMTM3, EXOC6, P2RY14, ELFN2, AC106722.1, C11orf24, CALN1, LZTS2, AKAP12, KIR3DL2, NEDD9, CAVIN1, RAB2A, S100A10, SCPEP1, KCNK12, SPTAN1, CD27, TRBC2, LGALS1, STK32B, NYX, SEPTIN5,
SH2D4B, SNAI1, SCD, MIR29B2, CPEB2, UBL3, APOL2, RASD1, ACIN1, TUSC1, EHD1, WSB2

Gene list: 20032505-TableS6
Study: PMID:20032505
